Organism: Sus scrofa
Source: Gene Ontology annotations
Aspect: cellular component
Evidence codes: IBA biological aspect of ancestor; IEA electronic annotation

Genes annotated directly (3):
- GOLGA7 (golgin A7): part of, IBA
- GOLGA7B (golgin A7 family member B): part of, IBA
- ZDHHC9: part of, IEA

Further genes annotated to more specific terms (8):
ORMDL1, ORMDL2, ORMDL3, SPTLC1, SPTLC2, SPTLC3, SPTSSA, SPTSSB

GO term: palmitoyltransferase complex
A protein complex with palmitoyltransferase activity.
Identifier: GO:0002178
Parent terms: is a transferase complex
Child terms with annotated genes: serine palmitoyltransferase complex (8)
